Organism: Mus musculus
Source: miEAA, GO Annotations indirect mature

microRNAs (6):
mmu-miR-20a-5p mmu-miR-223-3p mmu-miR-26a-5p mmu-miR-3059-5p mmu-miR-342-3p mmu-miR-377-3p

microRNA set: lysosomal microautophagy (GO:0016237)
